Organism: Rattus norvegicus
Source: Rat Genome Database disease ontology annotations
Evidence codes: ISO sequence orthology

Genes annotated directly (1):
- Pigh (phosphatidylinositol glycan anchor biosynthesis, class H): ISO from OMIM

Disease: Glycosylphosphatidylinositol Biosynthesis Defect 17
An autosomal recessive disorder characterized by variable neurologic deficits that become apparent in infancy or early childhood.
Identifier: DOID:9003249
Synonyms: GPIBD17
Parent terms: is a Glycosylphosphatidylinositol Deficiency
